# ATP metabolic process in the postsynapse

Organism: Homo sapiens
Source: SynGO expert annotations, shown on human orthologs

Genes annotated directly (1):
- GAPDH (glyceraldehyde-3-phosphate dehydrogenase): (Intact tissue, none of the above, Biochemical fractionation, radioisotope assay evidence) PMID 9371836

Parent terms: under metabolism
